Organism: Danio rerio
Source: Alliance of Genome Resources disease annotations
Evidence codes: IEA electronic annotation

Associated genes (1):
- cfap418 (cilia and flagella associated protein 418): implicated via orthology, IEA based on CFAP418 (Hsa)

Disease: Bardet-Biedl syndrome 21
A Bardet-Biedl syndrome that is characterized by obesity, postaxial polydactyly, retinal degeneration, and mild cognitive impairment and that has material basis in homozygous mutation in the C8ORF37 gene on chromosome 8q22.
Identifier: DOID:0081010
Synonyms: BBS21
Parent terms: is a Bardet-Biedl syndrome
